Organism: Mus musculus
Source: miEAA, miRTarBase mature

microRNAs (2):
- mmu-miR-34b-5p
- mmu-miR-340-5p

microRNA set: Akap6
